# PD170080

Organism: Homo sapiens
Source: Probes & Drugs

Targets (8):
- CDK13 (cyclin dependent kinase 13): covalent
- CDK7 (cyclin dependent kinase 7): biochemical pActivity 5.02
- CCNH (cyclin H): biochemical pActivity 5.02
- CCNT1 (cyclin T1): biochemical pActivity 5.96
- CDK2 (cyclin dependent kinase 2): cellular pActivity 5.83
- MNAT1 (MNAT1 component of CDK activating kinase): biochemical pActivity 5.02
- CCNA1 (cyclin A1): cellular pActivity 5.83
- CDK9 (cyclin dependent kinase 9): biochemical pActivity 5.96
